SESN1
Homo sapiens, miEAA, miRTarBase mature

microRNAs (64):
- hsa-miR-1296-3p
- hsa-miR-4526
- hsa-miR-7852-3p
- hsa-miR-501-3p
- hsa-miR-26b-5p
- hsa-miR-20a-5p
- hsa-miR-1910-3p
- hsa-miR-6511a-5p
- hsa-miR-125b-2-3p
- hsa-miR-154-5p
- hsa-miR-106b-5p
- hsa-miR-4514
- hsa-miR-4796-3p
- hsa-miR-4695-5p
- hsa-miR-93-5p
- hsa-miR-519d-3p
- hsa-miR-3612
- hsa-miR-3609
- hsa-miR-3660
- hsa-miR-4330
- hsa-miR-650
- hsa-miR-106a-5p
- hsa-miR-200b-3p
- hsa-miR-3942-5p
- hsa-miR-4652-5p
- hsa-miR-665
- hsa-miR-3908
- hsa-miR-4731-3p
- hsa-miR-4703-5p
- hsa-miR-3924
- hsa-miR-4499
- hsa-miR-548e-5p
- hsa-miR-4801
- hsa-let-7a-5p
- hsa-miR-2467-3p
- hsa-miR-17-5p
- hsa-miR-491-5p
- hsa-miR-940
- hsa-miR-297
- hsa-miR-429
- hsa-miR-3191-3p
- hsa-miR-6806-5p
- hsa-miR-6893-5p
- hsa-miR-24-3p
- hsa-miR-375-3p
- hsa-miR-6808-5p
- hsa-miR-526b-3p
- hsa-miR-548ah-5p
- hsa-miR-888-3p
- hsa-miR-3668
- hsa-miR-3144-5p
- hsa-miR-502-3p
- hsa-miR-20b-5p
- hsa-miR-8084
- hsa-miR-21-5p
- hsa-miR-377-3p
- hsa-miR-4692
- hsa-miR-1827
- hsa-miR-200c-3p
- hsa-miR-567
- hsa-miR-873-3p
- hsa-miR-4766-3p
- hsa-miR-499b-5p
- hsa-miR-6810-5p
